Klebsiella phage KP34: curated Gene Ontology annotations
Source: UniProt-GOA
Evidence codes: EXP inferred from experiment; IDA direct assay

symbiont entry into host cell via disruption of host cell glycocalyx (biological process, GO:0098996)
- 57 (Depolymerase, capsule K63-specific): involved in, IDA PMID:33947754

alpha,alpha-trehalase activity (molecular function, GO:0004555)
- 44 (Tail tubular protein A): enables, EXP PMID:29273737
